# DZIP1L

Organism: Homo sapiens
Source: miEAA, miRTarBase mature

microRNAs (16):
- hsa-miR-122-5p
- hsa-miR-1267
- hsa-miR-1306-5p
- hsa-miR-2682-3p
- hsa-miR-3124-3p
- hsa-miR-3182
- hsa-miR-367-5p
- hsa-miR-4530
- hsa-miR-5008-5p
- hsa-miR-627-3p
- hsa-miR-653-5p
- hsa-miR-6781-3p
- hsa-miR-6814-5p
- hsa-miR-6819-3p
- hsa-miR-6877-3p
- hsa-miR-877-3p
